Gene list: Oncocytoma renal
Species: Homo sapiens
Database: Enrichr library Rare Diseases GeneRIF Gene Lists
Set type: genes associated with a disease
Resource: https://www.ncbi.nlm.nih.gov/gene/about-generif

Genes (105):
ACE ACE2 ACHE AIFM1 AMY1A ANKRD2 ANO1 AP1M2 AQP1 AXL BAP1 BCHE BMI1 BRAF BSND CA9 CAV1 CBX5 CCND1 CCND3 CD3E CD82 CDH1 CDH16 CDKN1A
CDR2 CLDN7 CLDN8 CNR1 CSNK2A1 CTAG1B CTSK DLG2 DPP4 EGLN2 ENPEP EPCAM ESRP1 FLCN FN1 FNIP2 FOLH1 FXYD2 GAS6 GATA3 GGT1 GHRL GPBAR1 HAVCR1 HIF1A
HNF1B IGF1 IGFBP2 IGFBP3 IGFBP4 IGFBP5 IGFBP6 KCNN4 KISS1 KIT KITLG KRT7 LRAT MAGEA3 MAGEA4 MAL2 MAX MIR10B MIR1233-1 MIR210 MME MST1R MUC1 NAPSA NIBAN1
NR5A1 PAX2 PAX8 PBRM1 PRKAR1A PROM2 PRSS8 PSMB9 PTEN PTGS2 PXN RASSF1 RCVRN REN RIOX1 RNF115 S100A1 SCGN SDC1 SDHB SETD3 SLC13A2 SMYD2 STK3 TAP2
TFE3 TGFB1 VEGFA VHL VIM
